# dihydrolipoyllysine-residue succinyltransferase activity

Organism: Escherichia coli K-12
Source: Gene Ontology annotations
Aspect: molecular function
Evidence codes: IBA biological aspect of ancestor; IDA direct assay; IEA electronic annotation; IMP mutant phenotype

Catalysis of the reaction: N(6)-[(R)-dihydrolipoyl]-L-lysyl-[2-oxoglutarate dehydrogenase complex component E2] + succinyl-CoA = N(6)-[(R)-S(8)-succinyldihydrolipoyl]-L-lysyl-[2-oxoglutarate dehydrogenase complex component E2] + CoA.

Genes annotated directly (1):
- sucB (2-oxoglutarate dehydrogenase E2 subunit): enables, IDA PMID:5335914; IMP PMID:6284701; IEA; IBA

Complexes and other annotated entities (1):
- 2-oxoglutarate dehydrogenase complex: enables, IDA PMID:17367808

Identifier: GO:0004149
Synonyms: dihydrolipoamide S-succinyltransferase activity
Parent terms: is a S-succinyltransferase activity; is a catalytic activity, acting on a protein
